Organism: Rattus norvegicus
Source: Rat Genome Database disease ontology annotations
Evidence codes: ISO sequence orthology

Genes annotated directly (1):
- Tbce (tubulin folding cofactor E): ISO from OMIM; ISO from CTD PMID:12389028; ISO from ClinVar PMID:12389028

Disease: hypoparathyroidism-retardation-dysmorphism syndrome
A syndrome characterized by permanent parathyroid hormone (PTH) deficiency, hypocalcemia, hyperphosphatemia, facial anomalies, and psychomotor retardation that has material basis in homozygous or compound heterozygous mutation in the TBCE gene on chromosome 1q42.3.
Identifier: DOID:0060348
Synonyms: congenital hypoparathyroidism associated with dysmorphism, growth retardation, and developmental delay; HRDS; HRD syndrome; Hypoparathyroidism with short stature, mental retardation, and seizures; Sanjad-Sakati syndrome
Parent terms: is a autosomal recessive disease; is a intellectual disability; is a hypoparathyroidism; is a visual epilepsy; is a syndrome; is a osteochondrodysplasia; is a Growth Disorders; is a Multiple Abnormalities
